GO term: xenobiotic detoxification by transmembrane export across the plasma membrane
Species: Candida tropicalis MYA-3404
Database: Gene Ontology annotations
Description: A process that reduces or removes the toxicity of a xenobiotic by exporting it outside the cell.
Identifier: GO:1990961
Parent terms: is a xenobiotic export from cell; is a export across plasma membrane; part of detoxification
Aspect: biological process
Evidence codes: IEA electronic annotation

Genes annotated directly: acts upstream of or within, IEA (11):
QDR1, TPO4, MDR1, CTRG_02336, CNT, CTRG_03204, CTRG_00286, CDR4, FCY21, CTRG_02606, CTRG_04985
